Prolonged bleeding after dental extraction
Homo sapiens, Human Phenotype Ontology gene annotations

Prolonged bleeding post dental extraction sufficient to require medical intervention.

Identifier: HP:0006298
Parent terms: is a Prolonged bleeding following procedure

Genes with this phenotype in their diseases (29):
- ACTN1 (actinin alpha 1): Autosomal dominant macrothrombocytopenia (ORPHA:140957, occasional)
- APOLD1 (apolipoprotein L domain containing 1): bleeding disorder, vascular-type (OMIM:620715, 2/4)
- DTNBP1 (dystrobrevin binding protein 1): Hermansky-Pudlak syndrome 7 (OMIM:614076, 1/1)
- F10 (coagulation factor X): Congenital factor X deficiency (ORPHA:328, very frequent)
- F11 (coagulation factor XI): Congenital factor XI deficiency (ORPHA:329, very frequent)
- F13A1 (coagulation factor XIII A chain): Congenital factor XIII deficiency (ORPHA:331, occasional)
- F13B (coagulation factor XIII B chain): Congenital factor XIII deficiency (ORPHA:331, occasional)
- F2 (coagulation factor II, thrombin): Congenital factor II deficiency (ORPHA:325, occasional)
- F5 (coagulation factor V): Congenital factor V deficiency (ORPHA:326, occasional)
- F7 (coagulation factor VII): congenital factor VII deficiency (OMIM:227500, 1/1)
- F8 (coagulation factor VIII): Bleeding disorder in hemophilia A carriers (ORPHA:177926, frequent); Moderate hemophilia A (ORPHA:169805, occasional)
- FGA (fibrinogen alpha chain): congenital afibrinogenemia (OMIM:202400, 1/10)
- FGB (fibrinogen beta chain): congenital afibrinogenemia (OMIM:202400, 1/10)
- FGG (fibrinogen gamma chain): congenital afibrinogenemia (OMIM:202400, 1/10)
- GFI1B (growth factor independent 1B transcriptional repressor): Autosomal dominant macrothrombocytopenia (ORPHA:140957, occasional)
- GP1BA (glycoprotein Ib platelet subunit alpha): Bernard-Soulier syndrome, type A2, autosomal dominant (OMIM:153670, 1/1); Bernard-Soulier syndrome (ORPHA:274, frequent); Autosomal dominant macrothrombocytopenia (ORPHA:140957, occasional); 1 more
- GP1BB (glycoprotein Ib platelet subunit beta): Bernard-Soulier syndrome (ORPHA:274, frequent); Autosomal dominant macrothrombocytopenia (ORPHA:140957, occasional); Bernard-Soulier syndrome (OMIM:231200)
- GP9 (glycoprotein IX platelet): Bernard-Soulier syndrome (ORPHA:274, frequent); Bernard-Soulier syndrome (OMIM:231200)
- ITGA2B (integrin subunit alpha 2b): Autosomal dominant macrothrombocytopenia (ORPHA:140957, occasional)
- ITGB3 (integrin subunit beta 3): Glanzmann thrombasthenia 2 (OMIM:619267); Autosomal dominant macrothrombocytopenia (ORPHA:140957, occasional)
- LMAN1 (lectin, mannose binding 1): Combined deficiency of factor V and factor VIII (ORPHA:35909, frequent)
- MCFD2 (multiple coagulation factor deficiency 2, ER cargo receptor complex subunit): Combined deficiency of factor V and factor VIII (ORPHA:35909, frequent)
- RASGRP2 (RAS guanyl releasing protein 2): platelet-type bleeding disorder 18 (OMIM:615888, 3/3)
- SERPINE1 (serpin family E member 1): Congenital plasminogen activator inhibitor type 1 deficiency (ORPHA:465, occasional)
- TPM4 (tropomyosin 4): Autosomal dominant macrothrombocytopenia (ORPHA:140957, occasional); bleeding disorder, platelet-type, 25 (OMIM:620486, 3/8)
- TRPM7 (transient receptor potential cation channel subfamily M member 7): Autosomal dominant macrothrombocytopenia (ORPHA:140957, occasional)
- TUBA8 (tubulin alpha 8): Autosomal dominant macrothrombocytopenia (ORPHA:140957, occasional)
- TUBB1 (tubulin beta 1 class VI): Autosomal dominant macrothrombocytopenia (ORPHA:140957, occasional)
- VWF (von Willebrand factor): von Willebrand disease 1 (OMIM:193400, 4/12)
